Transcription factor: smad2 (SMAD family member 2)
Species: Danio rerio
Database: TFLink, small- and large-scale evidence

Targets (2297):
- aacs aadacl4 aak1a aak1b aard aasdhppt aass abca1b abca4b abcb10 abcc6b.1 abcg2c abcg4a abhd16a abhd3 abhd4 abi1b abi2a ablim1a ablim1b acadsb acap2a acbd7 ace2
acer1 aco1 acot11a acot12 acot16 acot17 acot18 acot7 acsl3a acsl4b acss1 acta1a actba actc1a acte1 actl6b acvr1ba acvr2aa acy3.2 adam10b adam19b adam28 adamts13 adamts14 adamts7
adarb1a adat3 adcy2b adgrb1a adgrb2 adgrl2b.1 adgrv1 adipor1a adm2b adorb1a adpgk afg1lb afp4 agap2 agfg1b agtpbp1 aig1 ak2 ak4 akna akr1a1a akt3a akt3b aktip alas1
aldh1a2 aldh1a3 aldocb alg1 alg5 alk alkal1 alpi.1 alpl amn1 amot amotl2a ampd2a ampd3b amt angel1 angpt4 angptl5 ank1a ank2b ank3a ank3b ankef1b ankhb ankmy2b
ankrd12 ankrd1a ankrd29 ankrd33ab anks1b ano8a ano9b anos1b ap1b1 ap1m3 ap1s2 ap1s3a ap2a1 ap4e1 apobec2b apoc2 appb aqp1a.2 aqp8a.1 areg arfgap3 arfip2a arhgap11a arhgap12a arhgap24
arhgap25 arhgap36 arhgap4b arhgef10 arhgef18b arhgef19 arhgef3 arhgef6 arhgef9b arid1aa arid5a arid5b ark2ca ark2cb arl10 arl6ip5a arrdc3b artnb arv1 arvcfb arxa asap3 asb13b asb3 asb5a
asb5b ascl1b ash1l ash2l asphd1 aspn asxl2 atad2 atad2b atad5a atf5b atf7a atf7b atg10 atg13 atl2 atp11c atp1a1a.1 atp1a2a atp1a3a atp1a3b atp1b1a atp2a1 atp2a3 atp2b1b
atp2b4 atp6v0a2a atp6v0ca atp6v0e1 atp6v1f atp8a2 atrip atxn7 b3galt1a b3glcta baalca bace1 bach1b bach2a bag2 bahcc1b banf1 barhl1b batf2 baz1b bbs12 bbx bcar3 bckdhb bckdhbl
bcl6b bcl9 bcor bdh2 bdnf bgna bicdl1 bik birc7 bmf2 bmi1b bmp10l bmp2a bmp7a brd1b brd2a brd4 brd8a brd8b brf1a brms1lb brsk1a bsx btbd10a btbd2a
btbd3b btr09 c1galt1a c1ql3a c1qtnf9 c6.2 ca10b ca16b cabin1 cabp1b cabp2b cacna1ab cacna1da cacna1ha cacna1ia cacna2d3 cacnb2b cacnb4a cacnb4b cacng5a cacng5b cacng8a cad cadpsa calm1a;calm1b;calm2a;calm2b;calm3a;calm3b
camk2a camk2d1 camkk1a camkk2 camsap2a camta1b capn3a capns1a carmil3 caska casp8 cast cavin1b cax1 cbarpb cbr4 cbx1a cbx2 cbx4 cbx5 cbx8a cc2d1b ccdc149b ccdc181 ccdc57
ccdc6b ccdc74a cchcr1 ccl38a.4 ccnd1 ccny ccr11.1 cd164l2 cd58 cd99l2 cdadc1 cdc14ab cdc20 cdc27 cdc34b cdc42bpb cdc42ep2 cdc6 cdca2 cdca7l cdh11 cdh18a cdh2 cdh5 cdh7a
cdh7b cdk12 cdk16 cdkn1ba cdkn1bb cdr2a cds1 cdx1b celf3b celsr3 cemip cemip2 cenpv cenpw cep131 cep170aa cep85 cep97 cept1b cerkl cfap300 cfap45 cfap99 cfhl4 cfl1l
cgref1 chac2 chadla chchd5 chchd6b chd1 chd3 chd6 chd8 chd9 chic1 chmp2bb chrm2b chs1 chst12b.1 chtf18 cib2 cimip2b cimip2c cist1 ckap4 ckmt2a clasp1a clasp2 clcf1
clcn1a cldn15a cldn5b cldnb cldng clip2 clockb clstn2a clu cluha cluhb clvs2 cmip cmpk1 cnbpa cnih2 cnih3 cnksr2a cnksr2b cnmd cnot3a cnp cntn3a.2 cntn4 cog3
cog8 col10a1a col11a2 col12a1a col1a1b col28a1a col2a1a col4a2 col5a3b col7a1 col8a1a colgalt1 commd2 comp cops4 copz2 coro2aa cox5aa cox6b1 cp110 cpdb cplx2a cpne4b cps1 cpsf6
cpxm1b crb2b creb1a creb1b creb3l1 crebbpb crebzf cremb crhbp crocc2 crtc1a cry5 cryaa cryba1l1 cryl1 cryzl1 csf2rb csgalnact2 csmd1a csnk1a1 csnk1da csnk1g2a cspg4ba cth1 cthl
ctnnd1 cts12 ctsc ctsf ctsz ctu2 ctxn3 cux1a cux1b cux2b cwc22 cxcr4a cxl34c cyb561d1 cybb cyc1 cyp21a2 cyp24a1 cyp26a1 cyp26c1 cyt1l cytip daam2 dab2 dab2ipb
dact3a dagla dazap1 dbndd1 dcaf6 dcbld2 dchs1a dclre1c dcps dcst1 dctd ddhd1a ddhd1b ddr2b ddx21 ddx23 ddx42 def6b dek dele1 dennd2b dennd5b dennd6a depdc5 depdc7a
det1 dgat1a dgkh dgki dhrs13a.1 diablob dicer1 dip2a dip2bb dip2ca dipk2ab diras1a dis3l2 disc1 disp2 dkk1a dkk1b dlc dlg3 dlg5a dlgap1a dlgap4a dmbx1b dmd dmtn
dmxl2 dnah3 dnah9l dnaja2a dnaja3a dnajb12b dnajb6a dnajc1 dnajc25 dnajc5aa dnajc6 dnase1l1l dnase1l4.1 dnase1l4.2 dnm1a dnm1b dock9b dok1a dok2 dolpp1 dop1b dot1l dpf2 dpp4 dpp9
dpt dpy30 dpys dpysl4 dram2a drd2a drd2l drd4a drg2 dscama dstyk dtx4b dtymk dus2 dynlt3 dyrk1aa dzip1 e2f1 e2f7 e2f8 eapp ebf1a ebf1b edil3a efcab7
efcc1 efna1a efnb1 egfra egr3 ehmt2 eif2s1b eif3ea eif3f eif4ba eif4bb eif4e3 eif4enif1 eif4g3b eif5a2 elac1 elapor1 elf1 elfn1b elk1 elk3 elk4 ell elovl6 elp1
elp5 eml1 eml5 endou2 eno1a eno3 enox2 entpd2a.1 eny2 ep300b epb41l4a epb41l5 epgn epha2a epha4a ephb4a ephx4 epn2 eps15l1a erbb3a erc1b ern2 ero1b espn espnla
esr1 esyt2a etf1b ethe1 ets2 etv1 etv4 eve1 evla exoc2 exoc3l4 exosc2 exosc8 ext1c ezrb fabp4a faim2b fam120b fam133b fam149b1 fam171a2a fam174b fam184b fam234a fam78ab
fam83h farp1 fasn fastkd1 fat1a fat4 fbln1 fbn3 fbp1a fbrsl1 fbxl15 fbxl17 fbxl3a fbxo2 fbxo32 fbxo44.8 fbxw2 fbxw4 fcer1g fdx1b fech fez2b fgf12a fgf18b fgf19
fgf5 fgf7 fgf8a fgfr2 fgfrl1a fh fhl2b fhod3a fibina fign fkbp1ab flad1 flii flnca fmn1 fn1a fndc5a fndc7a fndc7rs4 foxa2 foxa3 foxe1 foxn4 foxo3a foxo4
foxp1a foxp2 foxp4 foxq2 fpgs fras1 frmd4ba frrs1b frya fryb frzb fstb fstl1b ftr51 fubp3 furina fut8b fxr2 fyrd1 fzd3b fzd8b gabbr2 gabpa gabrb2a gabrr3a
gabrr3b gad1a gal3st1a gal3st1b gal3st4 galk2 galnt4 gamt gan gapdhs gapvd1 garem2 garre1 gata2a gata2b gata3 gata6 gatad2ab gatm gba3 gbx1 gcnt7 gcshb gda gem
gemin6 gfi1b gfm2 gfod1 ggt6 ghra gig2j gigyf2 gipc1 gipc2 git2b gjb1a gjb9a gjd2b gldc glg1a glipr1a glra2 glrx5 gltpa gltpd2a gna15.1 gnb1l gnb3b gng13b
gnpat2 gnpnat1 golt1a golt1ba gon4lb gpc1a gpc1b gpc3 gpc4 gpc5a gpcpd1 gpm6bb gpn2 gpr143 gpr184 gpr37l1a gpsm1b gpt gpx8 gramd1a gramd1ba gramd1bb gramd4a grhl1 gria4b
grik1a grin2bb grin2db grip1 grip2b grk4 grtp1a grxcr1b gsap gsc gsk3ab gskip gspt1 gsr gstr gtf2e1 gtf2h2 gtpbp2b guca1d gucy2d gusb gys2 h3f3a;h3f3b.1;h3-5;h3f3d haspin haus2
hbegfb hcn2b hdac1 he1.3 hectd1 hectd2 hecw1b hecw2a helz her4.2 her5 herc2 hes6 hey2 hhex hic1 hid1a hif1an hip1 hipk3b hira hivep3a hm13 hmcn2 hnrnpa1b
hnrnpabb hnrnpd hnrnpk hnrnpr hoxa11a hoxa13a hoxb10a hoxb3a hoxc13b hoxc6a hoxc9a hs6st1b hsd17b3 hsd17b8 hsd20b2 hsd3b1 hsf4 hsp70.3 htr2aa htr4 hyal2a hyal2b iapp idh2 ier5
ifi27.2 ifi27.7 ifnlr1 ift81 ift88 igf2a igf2bp2b igfbp2b igsf11 igsf3 ikbkg ikzf1 il10 il13 il16 il1b il1rapl1b il1rl1 il4 ilf3b im:7152348 impa2 impg1b inpp4aa inpp5e
inpp5f inpp5ka insb insrb ipcef1 ipmkb ipo5 iqgap2 iqsec1b iqsec2a irf10 irf2a irf2b irf4b irx4b isl2a itgae.1 itgb4 itgb6 itgb8 itln3 itpka itsn2a ivns1abpa jade1
jakmip1 jam2a jam2b jazf1a jdp2b jmjd1cb jph1b kalrnb kansl1a kat2b kat7a kcna1a kcna7 kcnab2a kcnab2b kcnb2a kcng3 kcnh1a kcnip4a kcnj10a kcnj11 kcnj12b kcnj1a.1 kcnj8 kcnk13b
kcnma1a kcnn1a kcnn1b kcnn3 kcnn4 kcnq5a kcp kctd15a kdf1b kdm2ab kdm2bb kdm4aa kdr keap1a kera kgd4 khdrbs2 khk kidins220a kif21b kif26ba kif4 kif5aa kif5ab kirrel2
klc1a klf12a klf3 klf4 klhdc8b klhl18 klhl29 klhl36 klhl4 kmt2a kmt2d krit1 krt95 ktn1 l2hgdh l3mbtl3 lama1 lamb1b lamc2 lamp2 lamtor2 lamtor4 large1 larp1 larp6b
lca5 lcat lck lcn15 lctla ldha ldlrad4a ldlrad4b lemd1 letm1 lgals3a lgi2a lgmn lim2.1 lim2.2 lim2.4 lin9 lingo4a lipf lipt2 llgl2 lman2la lmo1 lmo4a lmo7a
lmtk3 lmx1ba LOC100002633 LOC100150236 LOC100330644 LOC100331077 LOC100331467 LOC100333227 LOC100333265 LOC100333499 LOC100334158 LOC100334962 LOC100535931 LOC100535969 LOC101885083 LOC101886286 LOC103910107 LOC110437809 LOC110437892 LOC110438256 LOC141380945 LOC557306 LOC565691 LOC568758 LOC797835
loxl2b loxl3b lpgat1 lpin1a lpin2 lrch3 lrig2 lrp1bb lrp8 lrrc17 lrrc59 lrrc74a lrrc8c lrrc8db lrrc9 lrrfip2 lrrtm4l1 lrtm2a ltb4r ltbp1 luc7l ly6pge lypc lypd6b lyve1b
macir maco1b maea maf1b maff mafk magi1b magixb malb man1a2 man1b1b map1aa map1lc3cl map2k2b map3k15 map3k19 map3k20a map3k4 map3k7 map4k3b map7d1a map7d2b mapk12b mapk14a mapk14b
mapk4 mapkap1 maptb marc1 marchf6 marchf8 mark2b max mazb mbd1b mbd4 mcf2a mcf2la mcf2lb mchr2 mcmbp mdh1aa mdka med20 med29 meig1 meis2b men1 mespab metap1
metap2b mettl21e mettl24 mettl3 mfap4.5 mfng mfsd13al mfsd6l mgarpa mgat1b mgat4a mgll mhc1zba mical2b mical3b micall2a micu3b mideasb midn mier3b mis12 mix23 mixl1 mkrn2 mlc1
mllt10 mllt11 mllt1a mllt1b mlx mmadhcb mmp11b mmp13b mmp25a mmrn2a mob1a mob3c morc3b mosmoa mospd1 moxd1 moxd1l mpc2b mpped2a mpripa mpripb mrpl22 mrpl41 mrps24 mrps27
mrps30 mrtfaa msh2 msh4 msi2a msi2b msmp1 msrab msrb1 msrb3 mt-co1 mt-nd1 mt-nd3 mt-nd4l mt-nd6 mt2 mta2 mtdhb mtfr1l mtmr9 mtnr1al mtnr1c mtr mvb12bb mxb
mxi1 mybphb mycb myct1a myh11b myh7l myl13 mylk2 mylpfb mylz3 myo10l1 myo18aa myo5b myo7aa naa25 nalcn nampt1 nanos2 nansb naprt nars2 nbeab nbeal2 ncam1a ncam1b
ncam2b ncanb ncf4 nckipsd ncoa5 ncoa6 ncor1 ndr1 ndrg1a ndrg3a ndrg4 ndufa12 ndufb11 ndufb2 necab2 necab3 nedd9 nelfa neo1a neo1b net1 neurl1ab neurl1b neurl4 neurod4
nexmifa nf1b nfasca nfat5b nfatc3a nfatc4 nfe2 nfil3-6 nfixa nfrkb nfya nfyal ngrn ngs nhsl1a nicol1 nif3l1 nim1ka nim1kb nip7 nipsnap2 nitr3b nitr3c nkain1 nkain4
nkx1-2b nkx2.2a nkx6-1 nlgn4xa nlk1 nlrb5 nlrc3l1 nme2b.2 nme4 nnt2 nol4lb nol6 nos1apa notch1b nova1 noxred1 npas2 npas3 npc1l1 npffr1l1 npm1a npm3 npr1a nptnb nptx2a
nr2f6a nr3c1 nr4a1 nrbp1 nrg2a nrp1b nrxn2a nrxn2b nsfa nsmce2 ntmt2 ntn4 ntrk2a ntrk2b nucb1 nucks1b nudt1 nudt19 nudt4a nuggc.1 numbl nup133 nup160 nup37 nup58
nup93 nus1 nxf1b nxnl1 nxpe3 nxph1 nxt2 ociad1 oclnb odad2 olfcs2 olfm3a olfml3a ophn1 opn1lw2 opn4a opn4b opn6a or42a2 or61a1 or70a4 or80a6 osbp2a osbpl5 ostm1
otofa otog otx2a p2rx5 p4hb pa2g4b pabir2 pabpn1 pacsin1b pacsin2 pafah1b2 pag1 pak4 pald1a palm1b pan3 panx2 paplnb pappaa paqr4b pard6b parietopsin parp6b pawr pax3a
pbx1b pbx3a pbx3b pcdh1a3 pcdh1a6 pcdh1g32 pcdh2g13 pcdh2g17 pcdh2g28 pcdh2g5 pcolce2a pcxa pcyt2 pdcd10a pde1a pde4ba pde4ca pde4d pde9aa pde9ac pdik1l pdk3a pdk4 pdzd7a pdzrn3b
peak1 peds1a per1a per3 pex19 pfkfb2a pfkfb4b pfkla pfn2a pgap6 phactr1 phactr3b phc3b phf1 phf10 phf14 phf21ab phf24 phf5a phka1b phldb2b phlpp1 pi15b pias4a pibf1
picalmb pik3ca pimr109 pimr182 pimr202 pip5k1ca pitpnaa pitpnbl pitx1 pitx2 pkdcca pkmyt1 pkn1a pknox2 pkp1b pkp3b pla2g15 pla2r1 plagl2 plaua plcb1 plcb3 plcd3b plcd4a plch1
plcl1 plcxd2 pld5 pleca plecb plekha5 plekhf2 plekhg2 plekhg4b plekhn1 plin6 plk1 plpbp plpp5 plppr4b pmpca pms2 pnpla7b poc1a podxl pole4 polq polr1c polr2d polr2g
polr3c pora porcnl pou2f1b pou3f2a pou6f2 pparab ppcdc ppfia4 ppip5k1a ppip5k2 ppm1e ppm1h ppm1j ppm1ka ppp1r14ba ppp1r3ca ppp1r3cb ppp1r3g ppp2r2ab ppp2r3b ppp2r5a ppp4r2a ppp6r2a ppp6r3
prdm10 prdm8a prdx1 prickle1b prickle2b prkcea prkci prkcz prkg3 prmt3 prmt5 prom1a prr16 prr33 prr5a prtgb prx psd2 psme3 psme4a psme4b psmg1 ptbp2b ptch1 ptdss1b
ptgdsa ptger4b ptk2aa ptp4a1 ptp4a2b ptp4a3b ptpn11a ptpn13 ptpn20 ptpn4a ptpn5 ptprk ptpro ptprsa pts pum1 puraa pus7 pvalb5 pvalb7 pwwp2b pxmp2 pxylp1 qsox2 r3hdm1
rab11fip5a rab22a rab26 rab2a rab3b rabep2 rac3a rac3b rad21b rad23ab radil ralgdsa rap1aa rap1b rarab rargb rasa1a rasd4 rassf1 rassf10b rassf2b rassf5 rassf7b rbbp8 rbfox1
rbfox3b rbm15 rbm19 rbm38 rbm39b rbm5 rbms1a rbms3 rbp1.1 rbp5 rc3h2 rcbtb1 rcor2 rd3 rdh10a rdh8a reep5 rela reps1 rer1 retreg3 rfc3 rfx1a rfx4 rgs12a
rgs14a rgs19 rgs20 rgs9bp rhcga rhobtb4 rhof rhol rhot1a rhpn2 ribc1 ric8b rictorb rida rims3 ripk1l ripor1 ripor3 ripply1 rnaseh2c rnasekb rnd1a rnd1b rnf10 rnf121
rnf130 rnf144ab rnf145a rnf166 rnf180a rnf207a rnf208 rnf24 rnf41l rnf5 rnpc3 ro60 rock2b rorb rpp25a rprm3 rps6ka2 rps9 rpusd1 rpz3 rpz6 rras rras2 rrp12 rrp7a
rsf1b.1 rtf2 rtn4rl2b rubcnl rufy1 rundc3b runx2b ruvbl1 rwdd1 rx1 ryk ryr3 s100u s100v1 s1pr2 sall3a samd10b samd4a saraf sars2 sbno2b scaf4a scamp5b scaper sclt1
scml4 scn1laa scn1lab scn8ab scp2a sde2 sdk1a sdr16c5a sebox sec23b selenoo1 selenot1a sema3aa sema3ga sema3h sema4c sema4f sema5a sema6d sephs3 septin12 septin7a septin9a serpinb14 serpinh1b
sertad2a setmar sez6l sf3b3 sfswap sft2d2b sgms1b sgms2a sgsm1b sh2b1 sh3kbp1 sh3pxd2b shank3b shc1 shisa2a shisa4 shisa9a shoc2 shox shprh shtn2 si:cabz01007794.1 si:cabz01054394.6 si:cabz01069020.1 si:ch1073-111c8.3
si:ch1073-287p18.1 si:ch211-106h11.3 si:ch211-117c9.5 si:ch211-127i16.2 si:ch211-132f19.7 si:ch211-133l11.10 si:ch211-133l5.4 si:ch211-133n4.9 si:ch211-137a8.2 si:ch211-137a8.4 si:ch211-13k12.2 si:ch211-147h1.4 si:ch211-152c8.4 si:ch211-154e10.1 si:ch211-156b7.4 si:ch211-161c3.5 si:ch211-165f21.4 si:ch211-168f7.5 si:ch211-168k14.2 si:ch211-175l6.1 si:ch211-191i18.4 si:ch211-195p4.4 si:ch211-196c10.15 si:ch211-196g2.4 si:ch211-198n5.11
si:ch211-1i11.3 si:ch211-200p22.4 si:ch211-202c21.7 si:ch211-202f3.3 si:ch211-207d6.2 si:ch211-207e14.4 si:ch211-222l21.1 si:ch211-229l10.9 si:ch211-243g6.3 si:ch211-248a14.8 si:ch211-250c4.3 si:ch211-262h13.5 si:ch211-266o15.1 si:ch211-278p9.1 si:ch211-282j22.3 si:ch211-284e13.4 si:ch211-284e20.8 si:ch211-285f17.1 si:ch211-286b4.4 si:ch211-67e16.4 si:ch211-80h18.1 si:ch73-106k19.5 si:ch73-111k22.3 si:ch73-120g24.4 si:ch73-127m5.1
si:ch73-171o20.1 si:ch73-196i15.3 si:ch73-233f7.1 si:ch73-233f7.6 si:ch73-234b20.5 si:ch73-266f23.3 si:ch73-335l21.1 si:ch73-358j7.2 si:ch73-364h19.1 si:dkey-103d23.3 si:dkey-111i23.1 si:dkey-11f4.7 si:dkey-121b10.7 si:dkey-152b24.6 si:dkey-164f24.2 si:dkey-165a24.9 si:dkey-16p21.8 si:dkey-172h23.2 si:dkey-174m14.3 si:dkey-178k16.1 si:dkey-17m8.1 si:dkey-181m9.8 si:dkey-183c6.8 si:dkey-183i3.5 si:dkey-19a16.11
si:dkey-200l5.4 si:dkey-206p8.1 si:dkey-207l24.2 si:dkey-211g8.5 si:dkey-211g8.6 si:dkey-21e13.3 si:dkey-230p4.1 si:dkey-237h12.3 si:dkey-238i5.2 si:dkey-23i12.9 si:dkey-23k10.5 si:dkey-24i24.3 si:dkey-250d21.1 si:dkey-251i10.1 si:dkey-259j3.5 si:dkey-261l7.2 si:dkey-266m15.5 si:dkey-266m15.7 si:dkey-27l15.1 si:dkey-28n18.9 si:dkey-30c15.17 si:dkey-33c12.4 si:dkey-35m8.1 si:dkey-45k15.1 si:dkey-49n23.1
si:dkey-57a22.15 si:dkey-57k2.7 si:dkey-65b13.1 si:dkey-6n6.1 si:dkey-78a14.4 si:dkey-78l4.4 si:dkey-7i4.21 si:dkey-7j14.5 si:dkey-7l6.3 si:dkey-81j8.6 si:dkey-82o10.4 si:dkey-83f18.14 si:dkey-88l16.5 si:dkeyp-104h9.5 si:dkeyp-113d7.1 si:dkeyp-117b11.3 si:dkeyp-2e4.6 si:dkeyp-67a8.4 si:dkeyp-74a11.1 si:dkeyp-7a3.1 si:dkeyp-92c9.2 si:rp71-15k1.1 si:zfos-1714f5.4 si:zfos-223e1.2 sik2a
sin3aa sin3ab sipa1l2b sipa1l3 six4a skic2 skic8 skilb slc10a4 slc12a6 slc12a7a slc12a7b slc15a2 slc16a3b slc16a6b slc17a5 slc17a6a slc1a2a slc1a3a slc1a3b slc20a1a slc24a5 slc25a12 slc25a15a slc25a18
slc25a24 slc25a35 slc2a3a slc2a4rg slc30a8 slc30a9 slc31a2 slc33a1 slc35a2 slc35f1 slc35f3a slc35f4 slc38a2 slc38a3a slc39a6 slc41a1 slc43a3b slc44a1b slc44a2 slc44a5b slc45a4b slc47a1 slc4a11 slc4a1a slc4a4a
slc5a5 slc6a11a slc6a2 slc6a9 slc7a3b slc8a1a slc8a2a slc9a1a slc9a1b slc9a7 slco3a1b slmapa slmapb sltm slx9 smad1 smad2 smad4a smad9 smc1a smc2 smc3 smim29 smpx smyd1a
smyd2a snai1a snap25b snap91a snorc snphb snrpc sntg1 snw1 snx17 snx2 snx3 snx7 sobpa sobpb socs1b socs3b sorbs1 soul5l sox6 sp100.3 sp3a sp4 sp5a sp5l
sp7 spag9b spata17 spata45 spaw spc24 spcs3 spdef spdya spegb spen spina spock3 spra spry4 sptan1 sptb sptbn2 srd5a2a srfbp1 srgap1a srpk3 srprb srsf10b srsf1a
srsf2a srsf3a srsf3b srsf7b ssbp2b ssbp3a sspn sstr5 stag2a stam stard10 stard3 stard9 stim1a stk17al stk26 stm stra6 stt3b stx16 stx1a sufu sugct sulf1 sulf2a
sun1b suox supt20h suz12a sv2 svila svilc swap70b swsap1 sybu syde2 syncrip syne1b syne2a synj2bp synpra synrg syt4 szl tacc2 tacr3l taf15 taf2 taf5l taf6l
tafa1a tafa3b tafa5a tanc1a tanc2b tank tap2t tas2r200.2 tbc1d20 tbc1d5 tbcela tbk1 tbr1b tbx3a tbxta tcf12 tcf20 tcf23 tcf7l1b tcp1 tcrg tecpr1b tecpr2 tedc1 tefb
tektl1 tent4a tent4b tent5aa tent5d terf2 tert tfa tfap2d tfap2e tfe3b tgfb1a tgfb1b tgfb2 tgfb5 tgfbr2b tgfbrap1 thbs3b themis2 thraa tiam2b timeless timm17a timm8a timp2b
tjp1a tjp1b tjp2a tjp2b tktb tlcd3ba tlcd3bb tlcd4a tlcd5a tll1 tln2a tln2b tlr20.3 tm2d3 tm4sf4 tm4sf5 tmed2 tmeff1a tmeff2b tmem101 tmem106a tmem108 tmem110l tmem120aa tmem131l
tmem145 tmem150ab tmem151ba tmem163b tmem164 tmem178bb tmem181 tmem184a tmem231 tmem234 tmem267 tmem50a tmem63ba tmem65 tmem9 tmem97 tmie tmlhe tmt1a.2 tmtc1 tmtops3b tnfsf10l tnfsf13 tnfsf13b tnk2b
tnks1bp1 tnksa tnn tnni3k tnnt1 tnnt2c tnpo3 tonsl tox2 tp53bp2b tp53inp1 tpbg1b tpbgl tpgs1 tph2 tpi1b tpm1 tpm3 tpm4a tpm4b tppp2 tprg1l trabd2a trappc10 trappc8
trdc trim101 trim44 trim46b trim55a trim66 trip11 trnt1 trpc7a trpc7b trpm7 trpv4 tsc1b tsc22d1 tspan37 tspan7 tspearb ttc19 ttc3 ttf1.6 ttl ttr ttyh2 tub tufm
tusc2a tut7 twf2 twf2b twist2 txnb txndc5 txnrd2.2 tyms uacab uba52 ubac1 ubap1 ube2d1a ube2d4 ube2g1a ube2g1b ube2s ubl3b ubn2a ucmaa ucn3l ufl1 ugp2b ugt1a7
ugt1b1 ugt5c2 ulk2 unc13d unc5da uqcc3 uqcrq urod ush1c ushbp1 usp19 usp22 usp2a usp32 usp44 usp6nl usp9 uts2b vangl2 vars2 vash2 vav3b vax2 vbp1 vcana
vdac1 vdac3 ved vegfaa vegfba ventx vezf1a vipb vipr1a vipr2 vldlr vmp1 vox vps13a vps16 vps26c vti1b vwa10.1 vwde wapla wasla wdr44 wfdc2 wipf1a wls
wnk3 wnt1 wnt11 wnt3a wnt4b wnt5b wnt7ba wnt8a wnt9b wrap53 wscd2 wwp2 xirp2a xkr6a xkrx ydjc yipf1 yipf6 ylpm1 ypel1 ywhae2 zar1 zbtb12.1 zbtb14 zbtb20
zbtb2a zbtb46 zc3h12b zc3h18 zcchc2 zdhhc15a zdhhc18b zdhhc20a zdhhc3b zdhhc5a zdhhc8b zeb1a zeb2a zfand2a zfand4 zfand6 zfp36l2 zfta zfx zfyve27 zfyve28 zgc:110006 zgc:123105 zgc:162936 zgc:171727
zgc:172075 zmiz1a zmp:0000000755 zmp:0000001200 zmym4.1 znf1010 znf1011 znf1047 znf1182 znf292b znf385b znf451 znf511 znf526 znf536 znf706 znf710b znf989 zpax1 zranb3 zswim8 zzz3
